Organism: Mus musculus
Source: miEAA, NPInter precursor

microRNAs (1):
mmu-mir-224

microRNA set: NONMMUG021160
